chr2 926177 986949
Gallus gallus, miEAA, miRBase Cluster precursor

microRNAs (2):
- gga-mir-7461
- gga-mir-12238
